Compounds and their targets, Probes & Drugs
Organism: Homo sapiens
Each line gives the genes, then the name.

PPO2 (biochemical pActivity 6.21) -> PD178918
PPO2 (biochemical pActivity 6.27) -> PD233467
PPO2 (biochemical pActivity 6.28) -> PD178751
PPO2 (biochemical pActivity 6.31) -> PD182436
PPO2 (biochemical pActivity 6.31) -> PD183031
PPO2 (biochemical pActivity 6.47) -> ACETOPHENONE-THIOSEMICARBAZONE
PPO2 (biochemical pActivity 6.52) -> PD181081
PPO2 (biochemical pActivity 6.54) -> PD179585
PPO2 (biochemical pActivity 6.54) -> BROUSSONIN C
PPO2 (biochemical pActivity 6.55) -> PD179059
PPO2 (biochemical pActivity 6.57) -> PD178801
PPO2 (biochemical pActivity 6.64) -> PD179570
PPO2 (biochemical pActivity 6.7) -> PD179645
PPO2 (biochemical pActivity 6.72) -> PD180051
PPO2 (biochemical pActivity 6.77) -> PD178753
PPO2 (biochemical pActivity 6.77) -> (cyclopentylideneamino)thiourea
PPO2 (biochemical pActivity 6.82) -> PD178768
PPO2 (biochemical pActivity 6.96) -> SRI-224
PPO2 (biochemical pActivity 7.01); TYR (biochemical pActivity 4.34) -> PD182600
PPO2 (biochemical pActivity 7.07) -> PD179083
PPO2 (biochemical pActivity 7.47) -> HS-1793
PPOX (biochemical pActivity 6.14); PPXI (biochemical pActivity 7.52) -> SULFENTRAZONE
PPOX1 (biochemical pActivity 6.2) -> NITROFEN
PPOX1 (biochemical pActivity 7.8) -> FLUTHIACETMETHYL
PPOX1 (biochemical pActivity 7.9) -> CHLOROPHTHALIUM
PPOX1 (biochemical pActivity 8.4) -> FLUMIOXAZIN
PPP1CA (inhibitor; covalent) -> PD195071
PPP2CA (biochemical pActivity 7.66) -> TAUTOMYCIN
PPP2R1A (biochemical pActivity 4.4) -> PD200294
PPP5C (biochemical pActivity 4.67); PPP2CA (inhibitor; drug target) -> LB-100
PPP5C (biochemical pActivity 5.75) -> PD132534
PPP5C (biochemical pActivity 6.62); PPP1CA (biochemical pActivity 6.57); AMPC (biochemical pActivity 5.2) -> CANTHARIDIN
PPP5C (biochemical pActivity 8.0); PTPN1 (biochemical pActivity 9.17); PTPA (biochemical pActivity 5.03) -> TAUTOMYCIN
PPPK-DHPS (inhibitor; drug target); FOLP (inhibitor) -> SULFACYTINE
PPT1 (inhibitor) -> ezurpimtrostat
PPX1 (biochemical pActivity 6.32); PETD (biochemical pActivity 6.93) -> SIMETRYN
PQSD (covalent; biochemical pActivity 5.7) -> PD139288
PRAP1 (biochemical pActivity 8.15); PARP1 (biochemical pActivity 8.5; cellular pActivity 8.66) -> AZD2461
PRCB (inhibitor; covalent) -> PD006442
PRCP (biochemical pActivity 10.29) -> Piperidinyl triazole derivative 1
